enzyme-linked receptor protein signaling pathway (GO:0007167)
Homo sapiens, miEAA, GO Annotations indirect mature

microRNAs (124):
- hsa-miR-1-3p
- hsa-miR-101-3p
- hsa-miR-124-3p
- hsa-miR-125a-5p
- hsa-miR-125b-5p
- hsa-miR-1296-5p
- hsa-miR-130b-3p
- hsa-miR-133a-3p
- hsa-miR-134-5p
- hsa-miR-135a-5p
- hsa-miR-146a-3p
- hsa-miR-155-3p
- hsa-miR-16-5p
- hsa-miR-181a-5p
- hsa-miR-193a-3p
- hsa-miR-193a-5p
- hsa-miR-195-5p
- hsa-miR-198
- hsa-miR-199a-5p
- hsa-miR-199b-5p
- hsa-miR-204-5p
- hsa-miR-205-5p
- hsa-miR-21-5p
- hsa-miR-211-3p
- hsa-miR-2116-5p
- hsa-miR-216a-5p
- hsa-miR-22-3p
- hsa-miR-22-5p
- hsa-miR-25-3p
- hsa-miR-29b-1-5p
- hsa-miR-301a-5p
- hsa-miR-301b-5p
- hsa-miR-3116
- hsa-miR-3125
- hsa-miR-3127-5p
- hsa-miR-3140-3p
- hsa-miR-323b-5p
- hsa-miR-326
- hsa-miR-328-5p
- hsa-miR-329-5p
- hsa-miR-331-3p
- hsa-miR-335-5p
- hsa-miR-338-5p
- hsa-miR-34a-5p
- hsa-miR-3620-3p
- hsa-miR-3622b-5p
- hsa-miR-3667-3p
- hsa-miR-3674
- hsa-miR-375-3p
- hsa-miR-3916
- hsa-miR-3921
- hsa-miR-4270
- hsa-miR-4273
- hsa-miR-4292
- hsa-miR-4315
- hsa-miR-4326
- hsa-miR-4427
- hsa-miR-4441
- hsa-miR-4464
- hsa-miR-4470
- hsa-miR-4505
- hsa-miR-4506
- hsa-miR-450b-3p
- hsa-miR-4653-5p
- hsa-miR-4677-5p
- hsa-miR-4680-3p
- hsa-miR-4695-5p
- hsa-miR-4713-3p
- hsa-miR-4731-5p
- hsa-miR-4732-5p
- hsa-miR-4748
- hsa-miR-4768-3p
- hsa-miR-4786-3p
- hsa-miR-4790-3p
- hsa-miR-4790-5p
- hsa-miR-4793-3p
- hsa-miR-485-5p
- hsa-miR-486-3p
- hsa-miR-498-5p
- hsa-miR-504-5p
- hsa-miR-5187-3p
- hsa-miR-5197-5p
- hsa-miR-541-3p
- hsa-miR-545-3p
- hsa-miR-548as-3p
- hsa-miR-548d-3p
- hsa-miR-552-3p
- hsa-miR-555
- hsa-miR-559
- hsa-miR-568
- hsa-miR-5692a
- hsa-miR-5787
- hsa-miR-593-3p
- hsa-miR-6072
- hsa-miR-638
- hsa-miR-665
- hsa-miR-670-3p
- hsa-miR-6730-3p
- hsa-miR-6734-3p
- hsa-miR-6739-3p
- hsa-miR-6742-3p
- hsa-miR-6754-5p
- hsa-miR-6784-5p
- hsa-miR-6791-5p
- hsa-miR-6795-5p
- hsa-miR-6832-5p
- hsa-miR-6840-3p
- hsa-miR-6859-5p
- hsa-miR-6861-5p
- hsa-miR-6868-3p
- hsa-miR-6884-5p
- hsa-miR-6885-5p
- hsa-miR-6887-5p
- hsa-miR-6891-3p
- hsa-miR-7109-5p
- hsa-miR-7156-5p
- hsa-miR-769-3p
- hsa-miR-7703
- hsa-miR-7843-3p
- hsa-miR-7845-5p
- hsa-miR-8485
- hsa-miR-877-5p
- hsa-miR-888-3p
- hsa-miR-9-5p
